Organism: Homo sapiens
Source: Harmonizome dataset GO Biological Process Annotations 2015
Set type: biological process

Genes (11):
CD300LG, CHP1, FCGRT, GP2, GPIHBP1, MFSD2A, PIGR, RAB17, SRC, USO1, VPS35

Set: transcytosis
The directed movement of endocytosed material through the cell and its exocytosis from the plasma membrane at the opposite side. (Gene Ontology, GO_0045056)
Link: http://amigo.geneontology.org/amigo/term/GO:0045056
